Organism: Homo sapiens
Source: Harmonizome dataset TargetScan Predicted Nonconserved microRNA Targets
Set type: microRNA
Association: target gene-microRNA associations predicted using nonconserved miRNA seed sequences
Measurement: association by computational motif search

Genes (385):
ZMYM5, CDK1, ATAD2, TEX10, RNF19A, ASB5, EFCAB13, SLAMF7, CFAP300, CFAP95, NME5, ACKR5, TFB1M, RPEL1, TMPO, IDH1, FGD6, ZBTB6, STAM, CAPN13, SNX10, BRIX1, KRTAP4-2, DHFR2, P2RY12,
KRTAP4-4, DLC1, EFHD1, TTLL11, SPIN1, DMRT1, GLIPR1L2, MS4A1, WDR20, LRRTM1, CD164, ATRAID, RSL1D1, CRISP3, RTN3, CYB5B, MEPE, DKK1, MYOT, SUOX, TRNT1, CLDN18, GORAB, KCTD16, MCHR2,
PGR, NOXRED1, RAB2B, USP38, POLI, PTPRC, PITRM1, GUCY1B1, GOLGA6C, APC, DCAF12, SDCBP, MTAP, HEPACAM2, TRIQK, KPNA7, KLHL24, FOXO3, MCPH1, IFT80, ERAP1, MELK, NAB1, NUFIP1, TAB2,
KBTBD2, DEFB132, VWA5A, MRPL19, SERPINB5, SAMD3, ADGRB3, GOLGA8A, MRPS14, OSBPL8, CFLAR, HAT1, MEOX2, SLC25A46, CFAP418, ZNF772, DUSP11, LAMP2, GOLPH3, JMJD6, GHR, PIK3CG, CD109, BNC1, CNKSR3,
F11R, DDX46, DORIP1, CYBRD1, HTR7, AMPD3, GPR174, CDKAL1, PTPN13, SATB2, KLHL26, LARP1B, BORA, PPM1A, ASTN2, NKTR, WDR90, KCNA4, PHACTR4, SMN2, P2RX7, FEZ1, ZNF572, ATRNL1, SLC46A3,
CUL4A, FOXP1, SMN1, NIPSNAP3B, CNKSR2, ELMO2, MRFAP1, DNAJC15, ZNF627, SLC35D1, SRSF11, ELAPOR1, KDM5D, BPIFC, MTF2, ACO1, INTS6, CCDC186, BID, DYNC1I1, C9orf72, EMC8, SDCBP2, PELO, RAB12,
SVOPL, RYK, DEGS1, NIBAN3, PDE7A, BMS1, CEP63, DCN, CFAP97, ZNF577, RECQL, KCNMB2, LCORL, SPICE1, SLC39A6, ZSCAN32, ANXA10, SLC25A4, F9, CALCA, ALOX12, NCAN, F3, PIGN, MRAP2,
IQCJ, SFPQ, NAMPT, SULT1C2, SLC6A14, ITM2B, TADA2B, SBDS, INPP5F, DMAC2L, AP3M1, RBSN, DCSTAMP, NT5DC1, GRIA4, INMT, P3H2, APBA1, TRIM35, ANKRD22, RPAP3, ADGRD1, HSPB8, RASA4, SAR1B,
MTARC2, PHACTR2, SEMA6D, SCN2A, BDH2, PI4K2B, SAMD8, FADD, INO80D, SH3D19, BDP1, MAGI3, VPS4B, FER1L5, SACM1L, TYW1, BCAS1, ARGFX, RASSF6, LANCL3, DCLRE1B, TAX1BP1, DBT, ALKAL2, MAPK9,
TP53INP1, ZNF84, C5orf22, TAF2, PDLIM5, BBIP1, NDRG3, IREB2, UCHL5, TMEM213, CYBB, SENP7, ESF1, PTCHD4, POLG, RRM2, MSL3, PDSS1, GPR82, TAFA1, BOD1L1, EVI2B, PRH2, ECHDC1, ACKR4,
LRRC1, ACSM5, PRR13, ZNF649, SERINC3, CAPZA1, PPP3CA, SBSPON, TTLL12, CFHR5, KLHL13, ZNF549, FRYL, OOSP2, GJB6, SV2B, PROCR, MFSD8, SPAST, ZNF583, AK3, MRPS24, LIMD1, URGCP-MRPS24, HPGD,
FAM3C, SGCB, CADPS2, ZC2HC1A, ATP6V0D2, NAV1, PCNP, BCAP29, ZNF800, ARHGAP6, DPP10, ZCCHC10, NCOR1, DIPK2B, ABCF1, NAA16, CASP14, CLPX, AMER3, MBOAT1, EMSY, CPSF2, LRRC41, YTHDF3, ADH5,
GOLGA8B, MPIG6B, RNF8, NCKAP1L, SLC5A8, LIN54, NABP1, ARSD, BTRC, MTRNR2L4, COX11, SLC11A2, ZNF776, TOMM70, SLC12A8, RNASEL, CENPU, DENND5B, GPA33, VTA1, PDK1, PDGFRA, ZMAT3, TRIM33, SSPN,
SLC25A53, CDH3, FKBP7, CLLU1, TRERF1, RUFY3, TET1, AHSA2P, AASDHPPT, ZBTB2, ACRV1, SFT2D2, SLC66A1LP, NSD2, LOC728392, C5orf47, GNAQ, TMEM123, CCDC126, CWC15, SLC10A4, DEPDC1, ZNF385B, RPL15, PRNP,
SLC13A1, CC2D1B, TMEM225B, PAX3, SLFN11, CCDC34, KRTAP4-1, ZBTB38, CKMT2, COPG2, DPY19L3, ZNF300, SLC35F1, SLC25A24, HSPA13, WDR72, TCF21, NXPH2, HDAC8, VEPH1, B4GALT1, MARCKS, PGM5, ENTPD4, RBAK,
PAM, HCFC2, NLRP3, YWHAB, YARS2, PTPN22, ZNF491, CEPT1, CYP7A1, MORC3

Gene list: hsa-miR-4662a-3p
Link: http://www.targetscan.org/cgi-bin/targetscan/vert_70/targetscan.cgi?mirg=hsa-miR-4662a-3p
